MP_ABSENT_SPERM_FIBROUS_SHEATH
Mus musculus, MSigDB 2026.2.Mm, Mammalian Phenotype Ontology

missing the unique cytoskeletal component of the principal-piece segment of the sperm flagellum which surrounds the axoneme and outer dense fibers and contains two longitudinal columns that are connected by closely organized semicircular transverse ribs

Exact source: MP:0030591

Members (8):
Ccdc159, Fsip2, Mns1, Cfap69, Spag17, Ccdc183, Dnah2, Lrrc46
